Relations of Homo sapiens ZBTB16 in curated interaction databases, through Pathway Commons

ZBTB16 interacts with ACP5 (IntAct/HPRD) [PMID 16169070]; ADAMTS4 (IntAct/BioGRID) [PMID 21988832]; AGTR2 (BioGRID/HPRD) [PMID 14657020]; AMOTL2 (IntAct/BioGRID) [PMID 32296183]; ANAPC5 (IntAct/BioGRID/HPRD) [PMID 16169070]; ANXA7 (IntAct/BioGRID) [PMID 21900206]; AR (BioGRID) [PMID 19762545, 23798432]; ATP6AP2 (BioGRID) [PMID 17082479]; ATP7B (BioGRID/HPRD) [PMID 16676348]; BCL6 (BioGRID/HPRD) [PMID 11175338]; BLZF1 (IntAct/BioGRID) [PMID 32296183]; BMI1 (BioGRID/HPRD) [PMID 12408802, 19451220]; CARD9 (IntAct/BioGRID) [PMID 32296183]; CASP3 (BioGRID) [PMID 17340613]; CBX5 (BioGRID) [PMID 24821728]; CCDC85B (IntAct/BioGRID/HPRD) [PMID 16189514]; CCHCR1 (IntAct/BioGRID) [PMID 32296183]; CD81 (IntAct/BioGRID/HPRD) [PMID 16169070]; CDK1 (BioGRID/HPRD) [PMID 10497277]; CDK4 (IntAct/BioGRID) [PMID 21900206]; CDKN1A (IntAct/BioGRID) [PMID 21900206]; CEBPA (BioGRID) [PMID 23898169]; CEP70 (IntAct/BioGRID/HPRD) [PMID 16189514, 32296183]; CEP72 (IntAct/BioGRID/HPRD) [PMID 16189514]; CFH (BioGRID) [PMID 21988832].
ZBTB16 interacts with CIDEA (IntAct/BioGRID/HPRD) [PMID 16169070]; COG6 (IntAct/BioGRID) [PMID 27107012, 32296183]; COQ6 (IntAct/BioGRID/HPRD) [PMID 16169070]; CRBN (BioGRID) [PMID 33470442]; CTDSP1 (IntAct/BioGRID) [PMID 32296183]; DLST (IntAct/BioGRID/HPRD) [PMID 16169070]; DNAAF5 (IntAct/BioGRID/HPRD) [PMID 16169070]; DNM2 (IntAct/BioGRID) [PMID 21900206]; DPM1 (IntAct/BioGRID/HPRD) [PMID 16169070]; EEF1A1 (IntAct/BioGRID/HPRD) [PMID 16828757]; EFHC2 (IntAct/BioGRID) [PMID 32296183]; EIF2S2 (IntAct/BioGRID/HPRD) [PMID 16169070]; ENOX1 (IntAct/BioGRID/HPRD) [PMID 16189514]; EP300 (BioGRID/HPRD) [PMID 15964811, 24821727]; EPN1 (HPRD) [PMID 10791968]; ERCC4 (BioGRID) [PMID 14657020]; ERVK-6 (BioGRID) [PMID 10980608]; ESR1 (BioGRID/HPRD) [PMID 14521715]; EZH2 (BioGRID) [PMID 28223321, 29425303]; FAM217B (IntAct/BioGRID) [PMID 32296183]; FAM90A1 (IntAct/BioGRID) [PMID 32296183]; FCHO1 (IntAct/BioGRID/HPRD) [PMID 16169070]; FHL2 (BioGRID/HPRD) [PMID 12145280]; FHL5 (IntAct/BioGRID) [PMID 32296183]; FSHR (BioGRID/HPRD) [PMID 15196694].
ZBTB16 interacts with GATA1 (BioGRID/HPRD) [PMID 12242665]; GATA2 (BioGRID/HPRD) [PMID 11964310]; GCSH (IntAct/BioGRID/HPRD) [PMID 16169070]; GNAO1 (BioGRID) [PMID 18953495]; GNE (HPRD) [PMID 17118363]; GOLGA2 (IntAct/BioGRID) [PMID 25416956, 27107012, 32296183]; GOLGA6L9 (IntAct/BioGRID) [PMID 32296183]; GPANK1 (IntAct/BioGRID) [PMID 32296183]; GRB7 (IntAct/BioGRID) [PMID 21900206]; GSTM4 (IntAct/BioGRID/HPRD) [PMID 16169070]; HBEGF (BioGRID/HPRD) [PMID 14597771, 15219838]; HDAC1 (BIND/IntAct/BioGRID/HPRD) [PMID 9486654, 9627120, 9765306, 11865059, 15467736, 16024608 and 6 more]; HDAC2 (BioGRID) [PMID 15467736]; HDAC3 (BioGRID) [PMID 15467736, 24821727]; HDAC4 (BioGRID/HPRD) [PMID 11929873, 15467736, 19648967]; HDAC5 (BioGRID/HPRD) [PMID 11929873, 15467736]; HDAC6 (BioGRID/HPRD) [PMID 15467736]; HDAC7 (BioGRID/HPRD) [PMID 11929873]; HDAC9 (HPRD) [PMID 12590135]; HDX (IntAct/BioGRID) [PMID 20211142]; HEXB (IntAct) [PMID 32814053]; HNRNPL (BioGRID) [PMID 28611215]; HOXA1 (IntAct/BioGRID) [PMID 32296183]; HOXC5 (IntAct/BioGRID) [PMID 32296183]; HSF2BP (IntAct/BioGRID) [PMID 32296183].
ZBTB16 interacts with HTT (IntAct) [PMID 17500595, 32814053]; ICAM3 (IntAct/HPRD) [PMID 16169070]; IL32 (BioGRID) [PMID 25178676]; IL6 (IntAct/BioGRID/HPRD) [PMID 16169070, 25241761]; KIAA1549 (IntAct/HPRD) [PMID 16169070]; KIFC3 (IntAct/BioGRID) [PMID 32296183]; KLK4 (BioGRID) [PMID 23798432]; KRT40 (IntAct/BioGRID) [PMID 25416956, 26871637, 32296183]; KRTAP4-12 (IntAct/BioGRID/HPRD) [PMID 16189514]; LAMTOR5 (IntAct/BioGRID/HPRD) [PMID 16169070, 23414517, 25416956, 32296183]; LDOC1 (IntAct/BioGRID/HPRD) [PMID 16189514, 32296183]; LMTK3 (IntAct/BioGRID) [PMID 16169070]; LRIG1 (IntAct/BioGRID) [PMID 29317492]; LSM2 (IntAct/BioGRID/HPRD) [PMID 16169070]; LYAR (IntAct/BioGRID/HPRD) [PMID 16169070]; MAGEA11 (IntAct/BioGRID/HPRD) [PMID 16189514]; MAP3K3 (IntAct/BioGRID/HPRD) [PMID 16169070]; MBD3 (BioGRID) [PMID 24821728]; MCUB (IntAct/BioGRID/HPRD) [PMID 16169070]; MEOX2 (BioGRID) [PMID 32296183]; MID2 (IntAct/BioGRID) [PMID 32296183]; MTA2 (BioGRID) [PMID 24821728]; MTDH (BioGRID) [PMID 19648967]; MTUS2 (IntAct/BioGRID) [PMID 32296183]; MX1 (BioGRID) [PMID 25447205].
ZBTB16 interacts with MYLIP (IntAct/BioGRID) [PMID 32296183]; NCOR1 (DIP/BioGRID/HPRD) [PMID 9531570, 9824158, 11865059, 16024608, 24821727]; NCOR2 (BIND/DIP/BioGRID/HPRD) [PMID 9256429, 9486654, 9765306, 9824158, 11865059, 14982881 and 2 more]; NFKBID (IntAct/BioGRID) [PMID 32296183]; NLRP7 (BioGRID) [PMID 26121690]; NME4 (IntAct/BioGRID) [PMID 32296183]; NPM1 (BioGRID) [PMID 14521715]; NR3C1 (BioGRID/HPRD) [PMID 14521715]; OSBPL3 (IntAct/BioGRID) [PMID 32296183]; PAFAH1B3 (IntAct/BioGRID/HPRD) [PMID 16169070]; PARP1 (BioGRID) [PMID 17340613]; PGAM5 (IntAct/BioGRID/HPRD) [PMID 16169070]; PHAF1 (IntAct/BioGRID) [PMID 26186194, 28514442, 33961781]; PHF1 (IntAct/BioGRID) [PMID 32296183]; PHF8 (IntAct) [PMID 23518351]; PIAS2 (IntAct/BioGRID) [PMID 32296183]; PIBF1 (BioGRID) [PMID 32296183]; PLSCR1 (IntAct/BioGRID/HPRD) [PMID 16189514]; PMAIP1 (IntAct/BioGRID/HPRD) [PMID 16169070]; PML (IntAct/BioGRID/HPRD) [PMID 9294197, 14521715]; PNRC2 (IntAct/HPRD) [PMID 16169070]; PRKAR1B (IntAct/BioGRID) [PMID 32296183]; PRKCE (BioGRID) [PMID 25178676]; PSMD11 (IntAct/BioGRID/HPRD) [PMID 16169070]; PSMD2 (IntAct/BioGRID/HPRD) [PMID 16169070].
ZBTB16 interacts with QTRT1 (IntAct/BioGRID/HPRD) [PMID 16169070]; RAB27A (IntAct/BioGRID/HPRD) [PMID 16169070]; RAB3IP (IntAct/BioGRID) [PMID 32296183]; RARA (BioGRID/HPRD) [PMID 14521715]; RB1 (BIND/BioGRID/HPRD) [PMID 15949438, 18504436]; REL (IntAct/BioGRID) [PMID 32296183]; RFLNB (IntAct/BioGRID/HPRD) [PMID 16169070]; RINT1 (IntAct/BioGRID) [PMID 32296183]; RUNX1T1 (IntAct/BioGRID/HPRD) [PMID 10688654, 11090081, 25241761]; RXRA (IntAct/BioGRID/HPRD) [PMID 8622986, 25241761]; SCAP (BioGRID) [PMID 35641094]; SFN (IntAct) [PMID 36931259]; SH2D4A (IntAct/BioGRID) [PMID 25416956]; SIN3A (BIND/BioGRID/HPRD) [PMID 9486654, 9627120, 9765306, 11719366, 24821727]; SIN3B (BioGRID/HPRD) [PMID 9627120]; SMAD3 (IntAct/BioGRID/HPRD) [PMID 15231748]; SMN1 (IntAct/BioGRID) [PMID 21900206]; SMN2 (IntAct/BioGRID) [PMID 21900206]; SP1 (IntAct/HPRD) [PMID 12004059, 20211142]; SPOP (IntAct/BioGRID/HPRD) [PMID 16189514]; SPRY2 (IntAct/BioGRID) [PMID 21900206]; SUMO1 (BioGRID) [PMID 14527952, 17498654]; TAB2 (IntAct/BioGRID) [PMID 21988832]; TERF1 (IntAct/BioGRID/HPRD) [PMID 16169070]; THNSL2 (IntAct/BioGRID/HPRD) [PMID 16169070].
ZBTB16 interacts with TIMP1 (BioGRID) [PMID 17340613]; TK1 (IntAct/BioGRID) [PMID 21900206]; TLE5 (IntAct/BioGRID) [PMID 32296183]; TNK2 (BioGRID) [PMID 15964811]; TOLLIP (IntAct/BioGRID/HPRD) [PMID 16169070]; TP53 (BioGRID) [PMID 24821727]; TRAF1 (IntAct/BioGRID) [PMID 27107012, 32296183]; TRAF2 (IntAct/BioGRID/HPRD) [PMID 16189514, 25241761, 32296183]; TRAF4 (IntAct/BioGRID) [PMID 32296183]; TRIM21 (IntAct/BioGRID) [PMID 32296183]; TRIM23 (IntAct/BioGRID) [PMID 32296183]; TRIM27 (IntAct/BioGRID/HPRD) [PMID 16189514, 27107012]; TRIM54 (IntAct/BioGRID) [PMID 25416956, 32296183]; TTC23 (IntAct/BioGRID) [PMID 32296183]; TXNIP (BioGRID/HPRD) [PMID 12821938]; UBE2I (BioGRID) [PMID 14527952, 17498654, 32296183]; VDR (BioGRID/HPRD) [PMID 11719366, 12460926]; VTA1 (IntAct/BioGRID/HPRD) [PMID 16189514, 32296183]; WASHC1 (BioGRID) [PMID 32296183]; WDR33 (IntAct/BioGRID/HPRD) [PMID 16169070]; YJU2B (IntAct/BioGRID/HPRD) [PMID 16169070]; YWHAE (IntAct) [PMID 36931259]; ZBTB32 (BioGRID/HPRD) [PMID 10572087]; ZBTB42 (IntAct/BioGRID) [PMID 32296183]; ZNF24 (IntAct/BioGRID/HPRD) [PMID 16169070].
ZBTB16 interacts with ZNF281 (BioGRID) [PMID 21988832]; ZNF552 (IntAct/BioGRID) [PMID 32296183]; ZNF620 (IntAct/BioGRID) [PMID 32296183]; ZNF655 (IntAct/BioGRID) [PMID 32296183].